# stabilization of membrane potential (GO:0030322)

Organism: Rattus norvegicus
Source: miEAA, GO Annotations indirect mature

microRNAs (2):
rno-miR-133a-3p, rno-miR-187-3p
